microRNA set: reproductive structure development
Species: Homo sapiens
Database: miEAA, miRPathDB GO Biological process mature

microRNAs (65):
hsa-miR-101-3p, hsa-miR-125a-5p, hsa-miR-125b-5p, hsa-miR-126-3p, hsa-miR-128-3p, hsa-miR-133b, hsa-miR-135a-5p, hsa-miR-138-5p, hsa-miR-140-5p, hsa-miR-143-3p, hsa-miR-144-3p, hsa-miR-145-5p, hsa-miR-146a-5p, hsa-miR-153-3p, hsa-miR-155-5p, hsa-miR-181a-5p, hsa-miR-181b-5p, hsa-miR-182-5p, hsa-miR-184, hsa-miR-185-5p, hsa-miR-18a-5p, hsa-miR-196b-5p, hsa-miR-199a-3p, hsa-miR-199a-5p, hsa-miR-200a-3p,
hsa-miR-200b-3p, hsa-miR-200c-3p, hsa-miR-203a-3p, hsa-miR-204-5p, hsa-miR-205-5p, hsa-miR-206, hsa-miR-21-5p, hsa-miR-214-3p, hsa-miR-218-5p, hsa-miR-22-3p, hsa-miR-221-3p, hsa-miR-222-3p, hsa-miR-23a-3p, hsa-miR-27a-3p, hsa-miR-27b-3p, hsa-miR-29a-3p, hsa-miR-29b-3p, hsa-miR-29c-3p, hsa-miR-34a-3p, hsa-miR-34a-5p, hsa-miR-34c-5p, hsa-miR-365a-3p, hsa-miR-378a-3p, hsa-miR-429, hsa-miR-448,
hsa-miR-451a, hsa-miR-494-3p, hsa-miR-518c-3p, hsa-miR-548ac, hsa-miR-548bb-3p, hsa-miR-548d-3p, hsa-miR-548h-3p, hsa-miR-548z, hsa-miR-561-3p, hsa-miR-574-3p, hsa-miR-604, hsa-miR-668-3p, hsa-miR-9-3p, hsa-miR-9-5p, hsa-miR-96-5p
